Disease: syndromic microphthalmia 5
Species: Danio rerio
Database: Alliance of Genome Resources disease annotations
Description: A syndromic microphthalmia characterized by unilateral or bilateral microphthalmia or clinical anophthalmia and variable additional features that has material basis in heterozygous mutation in the OTX2 gene on chromosome 14q22.3.
Identifier: DOID:0111806
Synonyms: ANOPHTHALMIA-MICROPHTHALMIA SYNDROME; MCOPS5; MCOPS5 RETINAL DYSTROPHY, EARLY-ONSET, WITH OR WITHOUT PITUITARY DYSFUNCTION,; OTX2-RELATED SYNDROMIC MICROPHTHALMIA; syndromic microphthalmia/anophthalmia due to OTX2 mutation; syndromic microphthalmia type 5
Parent terms: is a autosomal dominant disease; is a syndromic microphthalmia
Evidence codes: IEA electronic annotation

Associated genes (1):
- otx2b (orthodenticle homeobox 2b): implicated via orthology, IEA based on OTX2 (Hsa)
